Organism: Homo sapiens
Source: ChEA3 tissue library, all tissues
Content: genes co-expressed with the factor in samples of this tissue

Co-expressed genes (300):
HMGN5, WNT7B, PRPF38AP2, RP11-359M6.2, HMGB1P3, FAM43B, RP11-553E24.1, TPBG, AC005229.5, AC006461.2, COL4A6, LRRIQ1, PTPN9, SDK2, RP11-316E14.2, RP11-454L9.2, RPS15AP27, RP11-330M2.4, PDE6H, ZIC2, NKX6-2, RPL12P13, GLI3, RP1-15D7.1, RSPO1,
SKP1P1, ATP5MKP1, RP11-399D15.1, RACK1, FAM133CP, CDH20, TMEM74B, AC093106.6, AP1S3, GOLGA6L4, CDH12P1, CDH12P3, RP11-974F13, DYNLT2B, RPS15AP40, CDH12P4, RPL3P10, EPHA7, HAUS1, ZNF784, LIG1, RPL36AP53, PRTG, RP13-585F24.1, NBEAL1,
RP11-235D19.2, CNTNAP2, EEF1E1P1, TSPAN11, PYCR3, OTX2, FANCD2OS, AC156455.2, RP11-294O2.1, ZIC4, RPL12P6, DUSP15, RPL21P42, PRDX2, RPL41, CHCHD3, ZNF618, CCDC183, NAT14, CBX8, RP11-366L18.1, RPL36AP6, RP11-718B12.1, FZD3, NKAIN3,
RPS19, MID1, SRY, EEF1GP4, COL4A5, MTCO3P12, IGDCC3, HMGN2P4, ZNF48, CACHD1, RP11-45P15.2, RP5-1174J21.2, SKIDA1, ZFHX4, GALNT12, CDH2, RP11-307E17.11, FOXG1, AC007279.2, LIX1, TCTN2, RPL35P4, IMMP1L, RP11-883G10.1, MDK,
AC074117.13, RPL31, MTATP8P2, FUZ, RPL9, SRARP, WASF3, WLS, RPL21P121, SPMIP8, MPPED2, DMRTA1, RPS15A, TLE4, RP11-83M16.1, RPL10AP1, RPL13A, CDON, RP11-278C7.1, RP3-522J7.5, KLHDC8B, LRRC73, TMSB15A, RPLP2P1, RPL7P29,
CTD-2554C21.2, PRDM16, RPL37A, RPL37, IL17RD, VANGL2, NBPF3, LRRC77P, RP11-11M20.2, RPL34, H4C3, WNT3A, ANKRD36BP1, TTC3P1, RIBC2, RPS23P5, NRG3, RP1-128O3.6, RPL21P6, SELENOK, RPL7AP73, ASH2L, WDR54, SOX2, MAB21L3,
KIF15, ZNF423, CHD7, TMSB15B, RP9P, SPA17, FOXB1, RPL7AP10, RP11-57G10.1, FEZF2, WNT8B, RP11-445P17.5, COX6B1, MND1, NLGN3, WNT1, RPS15AP12, ZIC5, KRT8P11, SLIT2, PATZ1, TMEM256, NEDD8, EPHA4, TONSL,
KIRREL2, GALE, FAM171A1, ATP5MC2, LMX1A, RPL36A, PCGF2, RTN4RL1, IFT22, AC012501.3, HMGB2, RFX4, COL9A1, BCL9, RPL30, RPL36, CEP135, TADA2A, SMO, RSPO2, RNF175, ZKSCAN5, DHFR, CFAP90, SLC51A,
RPS29, CRB2, CCDC167, NR2F1, COIL, RPS7P5, RPL37P15, RPL22P19, RPS23P1, ULK2, TSPAN18, NIPSNAP3B, RPL21, CBX5, RPLP1, RP11-333A23.1, GDF7, COL2A1, NFIA, ETV2, ZSCAN23, GREB1L, CTC-470C15.1, RPL5, RPL12P44,
FIGN, CTD-2194F4.2, RP11-196G11.1, BNIP3P1, GPR162, AC005300.5, RP11-173A6.2, SRGAP3, HNRNPA0, TIMELESS, EZH2, CDPF1, CENPO, UBL5, CCDC160, RPS27, AC004953.1, RP11-218F4.2, ZNF521, ZNF793, ANKRD26, EPN3, MEX3A, RP11-706O15.8, CDH4,
CCDC192, RPS20, RPS16P9, CCDC150, DPCD, CIBAR1, TMEM132C, ZNF738, NUSAP1, IFT81, WNT2B, RPL7, AFDN, NES, IQCK, RPL31P12, LUC7L3, TMEM258, RPL5P15, MRPS33, TMEM101, PLCH1, DMBX1, RPL27A, VPS4A,
EPHB2, CETN2, ZNF114, RP4-613B23.5, RPLP2, ATP5MF, UBE2T, TGFBR1, EFS, POU3F3, NAP1L1, FGFR2, RP11-369G6.2, RPS20P21, CSRP2, PBK, DNALI1, PHIP, PTPRA, SOX1, SOX12, MSI2, CFAP53, AC069154.4, ROMO1

Transcription factor: OTX1 (orthodenticle homeobox 1)
